FCN3 (Homo sapiens): relations recorded in curated interaction databases

FCN3 interacts with ACSL1 (BioGRID) [PMID 33961781]; ALB (IntAct) [PMID 22854970]; ART5 (BioGRID) [PMID 33961781]; B2M (IntAct) [PMID 27141819]; CBFB (BioGRID) [PMID 33961781]; CCDC47 (BioGRID) [PMID 33961781]; CDC42EP1 (BioGRID) [PMID 33961781]; CHPF2 (BioGRID) [PMID 33961781]; COL12A1 (BioGRID) [PMID 33961781]; COL14A1 (BioGRID) [PMID 33961781]; CR1 (IntAct) [PMID 23460739]; CRLF1 (BioGRID) [PMID 33961781]; DDX19B (BioGRID) [PMID 33961781]; DERL2 (BioGRID) [PMID 33961781]; DNAJC3 (BioGRID) [PMID 33961781]; DNM2 (BioGRID) [PMID 33961781]; ERFE (BioGRID) [PMID 33961781]; FCN2 (IntAct) [PMID 23785123, 32094208]; FN1 (IntAct) [PMID 27141819]; FUT11 (BioGRID) [PMID 33961781]; GALNS (BioGRID) [PMID 33961781]; GFPT2 (BioGRID) [PMID 33961781]; HLA-DRB3 (BioGRID) [PMID 33961781]; HOXD13 (BioGRID) [PMID 33961781]; HSPA5 (BioGRID) [PMID 33961781].
FCN3 interacts with IL17RA (BioGRID) [PMID 33961781]; KIRREL1 (BioGRID) [PMID 33961781]; MAP2K7 (BioGRID) [PMID 33961781]; MASP1 (IntAct/HPRD) [PMID 11907111, 19939495, 21035894, 22854970, 23785123]; MASP2 (IntAct/HPRD) [PMID 11907111, 23785123]; MBL2 (IntAct) [PMID 23785123]; METTL15 (BioGRID) [PMID 33961781]; MYO19 (BioGRID) [PMID 33961781]; OAF (BioGRID) [PMID 33961781]; P3H4 (BioGRID) [PMID 33961781]; PC (BioGRID) [PMID 33961781]; PCSK9 (BioGRID) [PMID 33961781]; POGLUT2 (BioGRID) [PMID 33961781]; POLD3 (BioGRID) [PMID 33961781]; PRKD2 (BioGRID) [PMID 33961781]; SAR1B (BioGRID) [PMID 33961781]; SFXN2 (BioGRID) [PMID 33961781]; SLC25A25 (BioGRID) [PMID 33961781]; SLC25A4 (BioGRID) [PMID 33961781]; SLC25A6 (BioGRID) [PMID 33961781]; SPG7 (BioGRID) [PMID 33961781]; TIMMDC1 (BioGRID) [PMID 33961781]; TUBA4A (BioGRID) [PMID 33961781]; TUBB3 (BioGRID) [PMID 33961781]; TUBB8 (BioGRID) [PMID 33961781].
FCN3 interacts with UMOD (IntAct) [PMID 32045104]; XRCC3 (BioGRID) [PMID 33961781].